Organism: Homo sapiens
Source: Harmonizome dataset DisGeNET Gene-Phenotype Associations
Set type: phenotype
Association: gene-phenotype associations curated from genetic association studies
Measurement: genetic association by data aggregation from genome-wide association and other genetic association studies

Genes (18):
- CDH11 (cadherin 11)
- DHCR24 (24-dehydrocholesterol reductase)
- DHCR7 (7-dehydrocholesterol reductase)
- EFTUD2 (elongation factor Tu GTP binding domain containing 2)
- EIF2S3 (eukaryotic translation initiation factor 2 subunit gamma)
- ELN (elastin)
- FGD1 (FYVE, RhoGEF and PH domain containing 1)
- GJA1 (gap junction protein alpha 1)
- HRAS (HRas proto-oncogene, GTPase)
- MLXIPL (MLX interacting protein like)
- NOTCH2 (notch receptor 2)
- PHF6 (PHD finger protein 6)
- PIGY (phosphatidylinositol glycan anchor biosynthesis class Y)
- PIK3CA (phosphatidylinositol-4,5-bisphosphate 3-kinase catalytic subunit alpha)
- SETBP1 (SET binding protein 1)
- SLC26A2 (solute carrier family 26 member 2)
- SMOC1 (SPARC related modular calcium binding 1)
- ZEB2 (zinc finger E-box binding homeobox 2)

Gene list: Large Earlobe
Increased volume of the earlobe, that is, abnormally prominent ear lobules. (Human Phenotype Ontology, HP_0009748)
Link: https://www.disgenet.org/browser/0/1/0/C1844573
